Relations of Homo sapiens FASTK in MSigDB transcription factor motif sets, through Pathway Commons

FASTK has its expression controlled by GTF3A; PTF1A; SMAD4; SP1; YY1; ZIC1; ZIC2.